Organism: Homo sapiens
Source: DGIdb

Targets (8):
- PIK3R5 (phosphoinositide-3-kinase regulatory subunit 5): inhibitor; ChEMBL
- PIK3R3 (phosphoinositide-3-kinase regulatory subunit 3): inhibitor; ChEMBL
- PIK3CG (phosphatidylinositol-4,5-bisphosphate 3-kinase catalytic subunit gamma): inhibitor; ChEMBL
- PIK3CD (phosphatidylinositol-4,5-bisphosphate 3-kinase catalytic subunit delta): inhibitor; ChEMBL
- PIK3R2 (phosphoinositide-3-kinase regulatory subunit 2): inhibitor; ChEMBL
- PIK3R1 (phosphoinositide-3-kinase regulatory subunit 1): inhibitor; ChEMBL
- PIK3CB (phosphatidylinositol-4,5-bisphosphate 3-kinase catalytic subunit beta): inhibitor; ChEMBL
- PIK3CA (phosphatidylinositol-4,5-bisphosphate 3-kinase catalytic subunit alpha): inhibitor; ChEMBL

Compound: ZSTK-474
